Organism: Homo sapiens
Source: DSigDB
Evidence: text mining of abstracts

Genes named with it (1):
- CLSTN2 (calsyntenin 2): PMID 24085462, 23504874, 24053955, 23771150, 24469405, 24188481

Compound: CARBON DISULFIDE
